microRNA set: single-strand selective uracil DNA N-glycosylase activity (GO:0017065)
Species: Homo sapiens
Database: miEAA, GO Annotations indirect mature

microRNAs (29):
- hsa-miR-1207-3p
- hsa-miR-142-5p
- hsa-miR-150-5p
- hsa-miR-2116-3p
- hsa-miR-3184-3p
- hsa-miR-3190-3p
- hsa-miR-320a-3p
- hsa-miR-4427
- hsa-miR-4436b-3p
- hsa-miR-451b
- hsa-miR-4632-5p
- hsa-miR-4639-3p
- hsa-miR-4713-5p
- hsa-miR-4761-3p
- hsa-miR-532-3p
- hsa-miR-5590-3p
- hsa-miR-6079
- hsa-miR-6507-3p
- hsa-miR-671-5p
- hsa-miR-6735-5p
- hsa-miR-6787-3p
- hsa-miR-6828-5p
- hsa-miR-6845-3p
- hsa-miR-6879-5p
- hsa-miR-7110-3p
- hsa-miR-766-3p
- hsa-miR-7843-5p
- hsa-miR-8078
- hsa-miR-98-5p
